Organism: Homo sapiens
Source: miEAA, NPInter mature

microRNAs (4):
hsa-miR-4644 hsa-miR-384 hsa-miR-340-5p hsa-miR-409-5p

microRNA set: RP11-2C24.6
